negative regulation of proteolysis involved in protein catabolic process (GO:1903051)
Homo sapiens, miEAA, GO Annotations indirect mature

microRNAs (135):
- hsa-miR-6744-5p
- hsa-miR-498-5p
- hsa-miR-519a-3p
- hsa-miR-5699-5p
- hsa-miR-4733-3p
- hsa-miR-3189-5p
- hsa-miR-361-5p
- hsa-miR-130b-3p
- hsa-miR-548t-5p
- hsa-miR-3169
- hsa-let-7f-5p
- hsa-miR-335-5p
- hsa-miR-1255b-5p
- hsa-miR-4755-5p
- hsa-miR-143-5p
- hsa-let-7a-5p
- hsa-miR-132-3p
- hsa-miR-4306
- hsa-miR-4673
- hsa-miR-1343-5p
- hsa-miR-202-3p
- hsa-miR-4667-5p
- hsa-miR-93-5p
- hsa-miR-92a-3p
- hsa-miR-4484
- hsa-miR-548an
- hsa-miR-30c-1-3p
- hsa-miR-218-5p
- hsa-miR-10b-5p
- hsa-miR-4645-5p
- hsa-miR-519b-3p
- hsa-miR-5584-3p
- hsa-miR-4458
- hsa-miR-505-3p
- hsa-miR-124-3p
- hsa-miR-6878-5p
- hsa-let-7e-5p
- hsa-miR-92a-2-5p
- hsa-miR-3937
- hsa-miR-6832-3p
- hsa-miR-541-3p
- hsa-miR-17-5p
- hsa-miR-211-5p
- hsa-miR-4700-5p
- hsa-miR-3180-5p
- hsa-miR-7155-5p
- hsa-miR-22-5p
- hsa-miR-1255a
- hsa-miR-4758-3p
- hsa-miR-9-5p
- hsa-miR-3124-3p
- hsa-miR-597-5p
- hsa-miR-6733-5p
- hsa-miR-5583-5p
- hsa-miR-320a-3p
- hsa-miR-3153
- hsa-miR-3129-3p
- hsa-miR-873-5p
- hsa-miR-6731-5p
- hsa-let-7g-5p
- hsa-miR-504-3p
- hsa-miR-519c-3p
- hsa-miR-3609
- hsa-miR-185-5p
- hsa-miR-526b-3p
- hsa-miR-4446-5p
- hsa-miR-3175
- hsa-miR-98-5p
- hsa-miR-6788-5p
- hsa-miR-592
- hsa-miR-21-5p
- hsa-miR-6840-3p
- hsa-miR-30c-2-3p
- hsa-miR-4436b-5p
- hsa-miR-6763-5p
- hsa-miR-7844-5p
- hsa-miR-8085
- hsa-miR-6882-3p
- hsa-miR-619-3p
- hsa-miR-5006-3p
- hsa-miR-4275
- hsa-miR-605-5p
- hsa-miR-548ax
- hsa-miR-637
- hsa-miR-3714
- hsa-miR-1283
- hsa-miR-6893-5p
- hsa-miR-1911-3p
- hsa-miR-676-5p
- hsa-miR-939-5p
- hsa-miR-6739-5p
- hsa-miR-4790-3p
- hsa-miR-6871-5p
- hsa-let-7i-5p
- hsa-miR-548ao-5p
- hsa-miR-10a-5p
- hsa-miR-6769a-5p
- hsa-miR-6768-3p
- hsa-miR-623
- hsa-miR-664a-5p
- hsa-miR-20a-5p
- hsa-miR-4500
- hsa-miR-512-3p
- hsa-miR-7851-3p
- hsa-miR-940
- hsa-miR-6808-5p
- hsa-miR-2392
- hsa-miR-6825-5p
- hsa-let-7c-5p
- hsa-miR-204-5p
- hsa-miR-6769b-5p
- hsa-miR-3150a-3p
- hsa-miR-654-5p
- hsa-miR-519d-3p
- hsa-miR-4277
- hsa-miR-106b-5p
- hsa-miR-3123
- hsa-miR-200c-3p
- hsa-miR-548az-5p
- hsa-miR-548ah-5p
- hsa-miR-8089
- hsa-miR-4794
- hsa-miR-4668-5p
- hsa-miR-106a-5p
- hsa-miR-4644
- hsa-miR-4735-5p
- hsa-miR-1913
- hsa-miR-5011-3p
- hsa-miR-324-3p
- hsa-miR-490-5p
- hsa-miR-4796-3p
- hsa-let-7d-5p
- hsa-miR-187-5p
- hsa-miR-20b-5p
- hsa-let-7b-5p
